GO term: synaptonemal complex
Species: Canis lupus familiaris
Database: Gene Ontology annotations
Description: A proteinaceous scaffold found between homologous chromosomes during meiosis. It consists of 2 lateral elements and a central element, all running parallel to each other. Transverse filaments connect the lateral elements to the central element.
Identifier: GO:0000795
Parent terms: is a synaptonemal structure
Child terms with annotated genes: lateral element (12); central element (6); transverse filament (1)
Aspect: cellular component
Evidence codes: IBA biological aspect of ancestor; IEA electronic annotation

Genes annotated directly (1):
- TEX11 (testis expressed 11): colocalizes with, IEA

Genes annotated directly: is active in, IBA | located in, IEA (8):
SYCE1, HORMAD2, LOC119878901, LOC102152531, RNF212B, RNF212, SYCE1L, HORMAD1

Genes annotated directly: located in, IEA (11):
SMC1B, REC8, FKBP6, CCNB1IP1, WAPL, TEX12, HSPA2, SYCP1, SYN1, PLK1, MLH1

Further genes annotated to more specific terms (13):
C14orf39, DMC1, KASH5, SYCE2, RAD51, SYCP2L, SYCE3, BLM, RAD21L1, BRCA1, MEI4, SYCP2, SMC3
